abnormal mitotic sister chromatid biorientation
Schizosaccharomyces pombe, PomBase single-locus phenotype annotations

A cellular process phenotype in which the stable attachment of sister chromatids to microtubules emanating from opposite poles of the mitotic spindle during metaphase plate congression is abnormal.

Identifier: FYPO:0000326
Synonyms: abnormal sister chromatid biorientation during mitosis; abnormal sister chromatid biorientation during vegetative growth
Parent terms: is a abnormal attachment of spindle microtubules to kinetochore
Child terms with annotated genes: delayed onset of mitotic sister chromatid biorientation (1)

Genes whose perturbation gives this phenotype (5):
- bub1 (protein kinase Bub1): bub1-deltaGLEBS (partial_amino_acid_deletion, Not assayed or wild type, microscopy) PMID:19680287
- spc7 (outer kinetochore KNL network protein, KNL-1 family member, blinkin, Spc7): spc7-C (unknown, Overexpression, microscopy) PMID:15371542; spc7-23 (nucleotide_mutation, Not assayed or wild type, microscopy) PMID:17442892
- alp5 (chromatin-remodeling complex subunit Arp4): alp5-1134 (amino_acid_mutation, Not assayed or wild type, microscopy) PMID:15483052
- cid12 (poly(A) polymerase Cid12): cid12delta (deletion, microscopy) PMID:16738311
- bub3 (mitotic spindle checkpoint WD repeat protein Bub3): bub3delta (deletion, microscopy) PMID:19680287

Further genes annotated to more specific terms (1):
klp5
